Gene list: Saturnine Tremor
Species: Homo sapiens
Database: Harmonizome dataset DisGeNET Gene-Phenotype Associations
Link: https://www.disgenet.org/browser/0/1/0/C0040827
Set type: phenotype
Association: gene-phenotype associations curated from genetic association studies
Measurement: genetic association by data aggregation from genome-wide association and other genetic association studies

Genes (9):
TRH, ADORA2A, ACHE, HTR1A, CYP2D6, ADRB2, ATP7A, SCN8A, CHRM4
